Organism: Homo sapiens
Source: Harmonizome dataset DISEASES Curated Gene-Disease Association Evidence Scores
Set type: disease
Association: gene-disease associations by integrating evidence from manual literature curation
Measurement: association by literature curation

Genes (327):
ABL1, AFDN, AFF1, AFF4, AGAP2, AGR2, AKAP13, AKIP1, AKT1, AKT2, ALK, APC, AR, ARAF, ARHGAP26, ARHGEF12, ARHGEF5, ASPSCR1, ASXL2, ATF1, ATM, AURKA, AXIN1, AXL, BARD1,
BCAS3, BCAS4, BCL2, BCL3, BCL6, BCL9, BCR, BMI1, BRAF, BRCA1, BRCA2, BRCC3, BRD7, BRI3BP, BRIP1, BRMS1, BTG1, BUB1B, CALR, CARS1, CBFB, CBL, CCDC6, CCN4, CCND1,
CCNL1, CDC73, CDH1, CDKN1B, CDKN2A, CDT1, CHD5, CHEK2, CMC4, CREB3L2, CRK, CSF1R, CSNK2A1, CTCF, CTNNB1, CYLD, DAB2, DAB2IP, DCC, DCUN1D1, DDIT3, DDX6, DEK, DIRAS3, DMBT1,
DNAJC27, DOCK4, ECT2, EGFR, ELAC2, ELF4, ELL, ENTPD5, EPHB2, EPS15, ERBB2, ERG, ETS1, ETS2, ETV1, ETV4, ETV6, EVI2A, EVI2B, EWSR1, FAM3C, FCGR2B, FER, FES, FEV,
FGF3, FGF4, FGF5, FGF6, FGFR2, FGFR3, FGR, FLI1, FLT3, FOS, FOXO1, FOXO3, FOXO4, FOXP1, FRAT1, FRK, FSTL3, FUS, FYN, FYRD1, GAS7, GFI1B, GLI1, GMPS, GNAS,
HCK, HIC1, HLF, HMGA2, HOPX, HOXA9, HRAS, HYCC1, IDH1, IDH2, IL2, ING1, ING4, IRF1, JAK2, JAZF1, JUN, KAT6A, KCTD11, KDSR, KIF1B, KIT, KMT2A, KRAS, LCK,
LETMD1, LGR6, LHX4, LIMD1, LITAF, LMO1, LMO2, LYL1, LYN, MAF, MAFA, MAFB, MAP3K8, MAS1, MCC, MCF2, MCF2L, MDM2, MDS2, MECOM, MERTK, MET, MLLT1, MLLT10, MLLT11,
MLLT3, MLLT6, MOS, MPL, MRTFA, MTCP1, MXI1, MYB, MYC, MYCN, MYH11, NBN, NCKIPSD, NCOA1, NCOA4, NDRG2, NET1, NEURL1, NF2, NFKB2, NKX3-1, NPM1, NR4A3, NRAS, NSD1,
NSD2, NSD3, NTRK1, NUP214, OLIG2, PAF1, PALB2, PARK7, PATZ1, PAX3, PAX5, PAX7, PBX1, PCM1, PDCD4, PDGFB, PDGFD, PDGFRA, PDGFRB, PHB1, PHOX2B, PICALM, PIK3CA, PIM1, PIM2,
PIM3, PLAG1, PML, POU2AF1, PRCC, PRKCA, PRKCD, PRKCI, PTEN, PTTG1, PTTG3P, RAB8A, RAB8B, RAD50, RAD51, RAF1, RARA, RARB, RASA1, RASSF1, RASSF5, RB1, RBM15, REL, RET,
RHOA, RNF213, ROS1, RPS6KA2, RRAS2, RUNX1, RUNX1T1, SALL4, SDHA, SDHB, SDHC, SDHD, SEC31A, SET, SH3GL1, SIRT4, SKI, SPECC1, SPI1, SRC, SS18, SSX1, SSX2, SSX2B, STIL,
STK11, STYK1, SUZ12, TAF15, TAL1, TAL2, TBC1D3, TBC1D3B, TBC1D3F, TBXT, TCF3, TCL1A, TCTA, TET2, TFE3, TFG, TFPT, THPO, TLX1, TNFRSF17, TOP1, TP53, TP73, TPM3, TPR,
TRIM24, TRIM27, TSC1, TSC2, TXNIP, UFL1, URI1, USP4, USP6, VAV1, VHL, WDR11, WNT1, WNT3, WT1, WWOX, WWTR1, XAF1, YAP1, YES1, ZBTB16, ZBTB7C, ZDHHC17, ZFYVE19, ZMYND11,
ZNF320, ZNF521

Gene list: disease of cellular proliferation
A disease that is characterized by abnormally rapid cell division. (Human Disease Ontology, DOID_14566)
